microRNA set: EVX1
Species: Homo sapiens
Database: miEAA, miRTarBase mature

microRNAs (15):
- hsa-miR-5196-5p
- hsa-miR-4632-5p
- hsa-miR-4747-5p
- hsa-miR-4761-3p
- hsa-miR-3179
- hsa-miR-6721-5p
- hsa-miR-3665
- hsa-miR-7843-5p
- hsa-miR-3202
- hsa-miR-4436b-3p
- hsa-miR-3936
- hsa-miR-764
- hsa-miR-6735-5p
- hsa-miR-6879-5p
- hsa-miR-6890-5p
